# regulation of mitotic nuclear division (GO:0007088)

Organism: Danio rerio
Source: FishEnrichr library GO Biological Process GeneRIF Predicted zscore
Set type: genes predicted for the term from their co-expression with genes already linked to it

Genes (127):
ajuba, anln, apela, arf1, arf5, asb11, aspm, asz1, aurka, aurkb, avd, bmb, bmp15, brca2, buc, caprin2, ccnb1, ccnd1, ccne1, cdc25b, cdh1, cdk1, cdk2, cdk9, cdt1,
cenpw, cfdp1, cnot8, cnp, ctcf, ctnna1, ctsba, cyp11a1.1, ddx27, ddx39ab, desi2, dhfr, dkc1, dtl, dvl2, eif4ebp3l, elavl1a, elavl2, epcam, esco2, etv4, ezh2, fbl, foxh1, gdf3,
gdf9, gspt1l, hcfc1a, hdac1, hells, hmmr, id1, irag2, jmjd6, kri1, larp7, lbr, lnx2b, mapk14a, metap2b, micall2a, micall2b, mid1ip1l, mkks, nanog, ncapd2, ncaph, nipblb, nolc1, nucleolin,
nusap1, ofd1, pak4, pcna, pias4a, pip5k1aa, piwil2, plk1, plrg1, pou5f3, prim1, prmt6, rac1a, racgap1, rap1aa, rarab, rbpja, ror2, ruvbl1, ruvbl2, ryk, sae1, sall4, sass6, selenoh,
slc2a10, slc43a1a, smad5, smarca4a, smyd5, snai1a, snu13b, snw1, sox11b, sox19a, sox3, ssrp1a, stm, tbp, tbx16, tdgf1, tmprss4a, tnpo2a, top2a, tor1, ttk, uhrf1, unga, utp25, vox,
vrtn, wee1
